type 1 cannabinoid receptor binding (GO:0031718)
Homo sapiens, miEAA, GO Annotations indirect mature

microRNAs (4):
hsa-miR-100-3p, hsa-miR-4795-3p, hsa-miR-221-3p, hsa-miR-3977
